GO term: positive regulation of receptor-mediated endocytosis involved in cholesterol transport
Organism: Homo sapiens
Source: Gene Ontology annotations
Aspect: biological process
Evidence codes: IDA direct assay; IEA electronic annotation; IMP mutant phenotype
Any process that activates or increases the frequency, rate or extent of receptor-mediated endocytosis involved in cholesterol transport.
Identifier: GO:1905602
Synonyms: up regulation of receptor-mediated endocytosis involved in cholesterol transport; up-regulation of receptor-mediated endocytosis involved in cholesterol transport; upregulation of receptor-mediated endocytosis involved in cholesterol transport
Parent terms: is a positive regulation of intracellular cholesterol transport; is a positive regulation of receptor-mediated endocytosis
Regulates: positively regulates receptor-mediated endocytosis involved in cholesterol transport

Genes annotated directly (2):
- ANXA2 (annexin A2): involved in, IDA (part of positive regulation of intracellular cholesterol transport; has input low-density lipoprotein particle; part of positive regulation of low-density lipoprotein particle clearance; part of positive regulation of receptor recycling) PMID:22848640; IEA
- LDLRAP1 (low density lipoprotein receptor adaptor protein 1): involved in, IMP (part of low-density lipoprotein particle clearance; regulates transport of low-density lipoprotein particle) PMID:12417523; IMP (part of low-density lipoprotein particle clearance; regulates transport of low-density lipoprotein particle) PMID:12464675; IMP (part of low-density lipoprotein particle clearance; regulates transport of low-density lipoprotein particle) PMID:15166224

Complexes and other annotated entities (1):
- ANXA2-PCSK9 complex: involved in, IDA (part of positive regulation of intracellular cholesterol transport; has input low-density lipoprotein particle; part of positive regulation of low-density lipoprotein particle clearance; part of positive regulation of receptor-mediated endocytosis involved in cholesterol transport; part of positive regulation of receptor recycling) PMID:22848640
